ICD10:Q781
Homo sapiens, DISEASES (Jensen lab), knowledge channel; confidence from 1 to 5

Genes annotated directly (1):
- GNAS (GNAS complex locus): confidence 5, MedlinePlus
